GO term: regulation of dendrite extension
Species: Danio rerio
Database: Gene Ontology annotations
Description: Any process that modulates the frequency, rate or extent of dendrite extension.
Identifier: GO:1903859
Parent terms: is a regulation of cell growth; is a regulation of cell morphogenesis; is a regulation of developmental growth
Regulates: regulates dendrite extension
Aspect: biological process
Evidence codes: IMP mutant phenotype

Genes annotated directly (1):
- gjd2b (gap junction protein delta 2b): acts upstream of or within, IMP PMID:34346310
